Organism: Mus musculus
Source: Mouse Genome Informatics, Mammalian Phenotype annotations of single-gene genotypes

Genes whose perturbation gives this phenotype (4):
- Pikfyve (phosphoinositide kinase, FYVE type zinc finger containing): Pikfyve<Gt(AT0926)Wtsi>/Pikfyve<Gt(AT0926)Wtsi> PMID:23047693
- Pitx2 (paired-like homeodomain transcription factor 2): Pitx2<tm1Jfm>/Pitx2<tm1Jfm> PMID:11493526
- Xpnpep1 (X-prolyl aminopeptidase (aminopeptidase P) 1, soluble): Xpnpep1<tm1a(KOMP)Wtsi>/Xpnpep1<tm1a(KOMP)Wtsi>
- Setd5 (SET domain containing 5): Setd5<tm1a(EUCOMM)Wtsi>/Setd5<+>

Further genes annotated to more specific terms (2):
- Gas2l2 (growth arrest-specific 2 like 2)
- Sh3pxd2a (SH3 and PX domains 2A)

Phenotype: abnormal superior vena cava morphology
any structural anomaly of the principal vein draining blood from the upper portion of the body and delivering it to the right ventricle of the heart
Identifier: MP:0006064
Synonyms: abnormal precava morphology; abnormal superior caval vein morphology; abnormal SVC morphology
Parent terms: is a abnormal vena cava morphology
Child terms with annotated genes: abnormal left vena cava superior connection (2)
